Gene set: anterior/posterior pattern specification (GO:0009952)
Species: Danio rerio
Database: FishEnrichr library GO Biological Process 2018
Set type: genes annotated to a Gene Ontology biological process

Genes (51):
wnt8a hoxa4a fgf3 axin1 ncor1 fgf17 hnf1ba nr6a1a fgf8a hoxa3a zbtb4 hdac1 nr6a1b klhl12 hes1 hoxb5b zic3 smarca1 hoxc4a ccm2l aldh1a2 cdx1a kdm6al hoxb5a gsc
agrn shha hoxc3a notch1a ccm2 sbno1 epha4a cyp26a1 brpf1 tgif1 mafba hoxb6a wnt3a pax6a krit1 igf1ra sp5l frmd8 cdx1b pax2a hoxb6b her7 notum1a pax6b efnb2a
rela
